Transcription factor: ZNF667 (zinc finger protein 667)
Species: Homo sapiens
Database: ChEA3 tissue library, cervix
Content: genes co-expressed with the factor in samples of this tissue

Co-expressed genes (300):
CCL28, LMX1B, DRAXIN, SCD5, ZNF268, HNRNPA1P54, ZNF419, SSTR2, GFOD2, ZNF506, RP11-313J2.1, ZNF101, USP32P1, TMEM41B, PLIN5, LRRC57, RNF125, TIPE3, ZBTB8B, THAP6, FAM161A, ZNF26, MBD5, SLC36A2, ZNF70,
PARP15, TMEM116, HELB, ACADSB, ZNF674, SLC14A1, ZNF264, TMEM67, ZNF519, CNKSR3, GTF2IP3, SEC14L6, SHISA9, CFAP251, ORAI2, ZNF568, GSTT4, PCBD2, CA5A, ZNF250, TBC1D32, ZDHHC15, GNG4, ZNF546, TCEANC2,
PLCE1, ILKAP, BCAS4, RP11-728D14.6, SYT5, GABPB2, TSLIG3C, YIPF4, ZNF320, ZNF8, RP11-455G16.1, LRCH3, RAB2B, TRAPPC2, ALDH6A1, SETDB2, TNFRSF13C, KAT7, KLRD1, AS3MT, CCDC28A-AS1, ZNF844, IYD, ATG10, PGBD4,
KIF19, ATP9B, PGM5P2, ZNF397, PAPOLG, AP006285.1, AP006285.2, CHRNB4, GPALPP1, PADI4, AGBL2, SLC35E2A, USP24P1, CCDC125, QTRT2, SERF1A, COX18, TVP23C, POLN, RP11-111M22.2, METTL21A, SFTPB, RAD51C, CCDC141, MITD1,
HCAR1, CCDC27, RSPH3, ASB3, PDE6A, MAPKAPK5P1, ABRAXAS1, SLC35E3, HERC2P8, LIN28A, ZNF557, ZNF829, RPS6KA5, AP005901.1, ZNF826P, FAM151B, MYH7B, ABCC9, SLC19A3, ZNF726, CHST12, NEDD4, FAM221A, RP11-288H12.3, ZNF382,
L2HGDH, RPS20P22, HERC2P5, MIR1915HG, GTPBP10, CLN8, FAABTP, GNRHR2, DACT3, FCGR2A, MPP4, DRC8, C4orf36, ZNF439, INTS6, HTN1, ATCAY, GPR63, OPA3, RP11-697E23.1, KCTD18, MTHFD2P1, AC004866.3, KCNMB1, AF228730.5,
METTL2B, FBXL18, GRAMD4P3, NT5DC3, SPPL2A, ZNF20, AKAP5, EPHA10, ZSWIM7, LONRF2P1, RPL21P122, PROSER3, RNASEH2B, CHRNA7, PCDHB1, RP1-63P18.2, CTC-394G3.2, AP000889.2, CTD-2335L22.6, LA16C-2F2.5, LA16C-60G3.5, NF1P3, OR7D1P, RP11-1277H1.3, RP11-340I6.4,
RP11-468N14.10, RP11-61K20.1, RP11-94P11.3, SSU72L1, TAF8, LGI1, KRTAP19-8, CTB-23I7.1, ALG11, RP11-74M13.4, ADD2, KCNMB2, ZNF652, RP11-99E15.3, GDPGP1, DMC1, ZNF554, CEP43, C10orf67, ZIM3, RP11-726G23.2, EYS, DCUN1D3, ZNF677, RP11-372E1.7,
AC010492.4, NF1P5, RP13-644M16.1, SSU72L3, SLC30A7, MTFMT, PCDHA9, RPL9P33, HMGB1P39, THEMIS, TMEM68, ZNF492, PCDH11X, SLC4A1, SPN, EMC3-AS1, RAB21, LRTOMT, LINC02210, NLRP12, AC006509.7, RNFT2, CTD-2245F17.3, AC073325.2, DUSP28,
SAR1B, CA5B, TRA2A, GSG1, USP9Y, SLC17A7, ZCCHC13, MCF2L2, TCP11X2, CEP112, OR8Q1P, CTB-56J15.1, TNFSF15, ARIH1, RP11-275A14.1, SNX2P2, TRIM72, RP11-14J7.1, WDR17, RP4-701O16.5, GCC2, DYNC2LI1, NKAP, DDX50P1, CYP2B6,
RP1-127L4.10, ITIH5, DMAC2L, NOS2P3, OR2AL1P, KCNH6, ZNF540, CRX, DEFT1P, FIGLA, CPAMD8, DOP1B, ANKRD36BP2, RP11-31K23.1, BCAS3, SLC5A5, ASTN2, THAP5, OR51AB1P, PEX26, KCNJ6, CECR2, PCDHA4, BCL2L14, PLXDC1,
CCNL1, RP11-81B23.1, RILPL1, RNF115, UBXN2A, FMR1, RSKR, RP11-1152B5.1, RP11-662I13.1, RP5-1000K24.2, RAB3B, NDUFB4P4, UTF1, RP11-366M4.14, CYSLTR1, NCOR1P3, LARP7P2, GOT2P5, ZNF430, RP11-432L12.1, ALG14, CFAP54, OR4L1, RP11-321E2.10, RP11-554D14.1
